Phenotype: increased response of heart to induced stress
Species: Mus musculus
Database: Mouse Genome Informatics, Mammalian Phenotype annotations of single-gene genotypes
Description: increase in severity of the physiological response of the heart to induced stress such as cardiac hypertrophy due to mechanical pressure overload from aortic banding
Identifier: MP:0004485
Synonyms: decreased protection of heart to induced stress
Parent terms: is a abnormal response of heart to induced stress; is a increased susceptibility to injury

Genes whose perturbation gives this phenotype (55):
- Tbc1d25 (TBC1 domain family, member 25): Tbc1d25<Gt(IST10205D5)Tigm>/Y PMID:32210723
- Plin5 (perilipin 5): Plin5<tm1Macl>/Plin5<tm1Macl> PMID:27376234
- Apln (apelin): Apln<tm1Pngr>/Y PMID:17673668
- Map3k1 (mitogen-activated protein kinase kinase kinase 1): Map3k1<tm1Glj>/Map3k1<tm1Glj> PMID:12122119
- Mybpc3 (myosin binding protein C, cardiac): Mybpc3<tm1Rmos>/Mybpc3<tm1Rmos> PMID:22829020
- Dusp14 (dual specificity phosphatase 14): Dusp14<em1Lyg>/Dusp14<em1Lyg> PMID:26891723
- Mlip (muscular LMNA-interacting protein): Mlip<tm1.1(cre)Dzw>/Mlip<tm1.1(cre)Dzw> PMID:26436652
- Cand1 (cullin associated and neddylation disassociated 1): Cand1<em1Zpan>/Cand1<+> PMID:35661710
- Creg1 (cellular repressor of E1A-stimulated genes 1): Creg1<tm1Yal>/Creg1<+> PMID:27840305
- Ank2 (ankyrin 2, brain): Ank2<em1Melr>/Ank2<em1Melr> PMID:37182735
- Timm50 (translocase of inner mitochondrial membrane 50): Timm50<em1Ywxu>/Timm50<em1Ywxu> PMID:28432072
- Thbs4 (thrombospondin 4): Thbs4<tm1Dgen>/Thbs4<tm1Dgen> PMID:22362893
- Gpr22 (G protein-coupled receptor 22): Gpr22<tm1.1Jwad>/Gpr22<tm1.1Jwad> PMID:18539757
- Itgb3 (integrin beta 3): Itgb3<tm1Hyn>/Itgb3<tm1Hyn> PMID:17184791; Itgb3<tm1Hyn>/Itgb3<+> PMID:17184791
- Abcb10 (ATP-binding cassette, sub-family B member 10): Abcb10<tm1Lex>/Abcb10<+> PMID:21788586
- Tcap (titin-cap): Tcap<tm1Rnk>/Tcap<tm1Rnk> PMID:21799151
- Mapk8 (mitogen-activated protein kinase 8): Mapk8<tm1Flv>/Mapk8<tm1Flv> PMID:16579967
- Adamtsl3 (ADAMTS-like 3): Adamtsl3<em1Apte>/Adamtsl3<em1Apte> PMID:36539599
- Myl2 (myosin, light polypeptide 2, regulatory, cardiac, slow): Myl2<tm2.1Chen>/Myl2<tm2.1Chen> PMID:22426213
- Plce1 (phospholipase C, epsilon 1): Plce1<tm1Avsm>/Plce1<tm1Avsm> PMID:16293787
- Inpp5f (inositol polyphosphate-5-phosphatase F): Inpp5f<Gt(XL571)Byg>/Inpp5f<Gt(XL571)Byg> PMID:19875726
- Glrx3 (glutaredoxin 3): Glrx3<Gt(RRF094)Byg>/Glrx3<+> PMID:18929570
- Ccdc51 (coiled-coil domain containing 51): Ccdc51<tm1.1Geno>/Ccdc51<tm1.1Geno> PMID:31435016
- Nebl (nebulette): Nebl<tm1.1Epu>/Nebl<tm1.1Epu> PMID:33861145
- Mir22 (microRNA 22): Mir22<tm1.2Dzw>/Mir22<tm1.2Dzw> PMID:23524588
- Timp3 (tissue inhibitor of metalloproteinase 3): Timp3<tm1Rkho>/Timp3<tm1Rkho> PMID:16037568
- Mecp2 (methyl CpG binding protein 2): Mecp2<tm2Bird>/Y PMID:28159985
- Myoz2 (myozenin 2): Myoz2<tm1Eno>/Myoz2<tm1Eno> PMID:15543153
- Hrc (histidine rich calcium binding protein): Hrc<tm1Blk>/Hrc<tm1Blk> PMID:17030629; Hrc<tm1Blk>/Hrc<+> PMID:17030629; Hrc<tm1.1Desa>/Hrc<tm1.1Desa> PMID:28859293
- Emd (emerin): Emd<tm1.1Stw>/Y PMID:25274778
- Trpm2 (transient receptor potential cation channel, subfamily M, member 2): Trpm2<tm1.1Jych>/Trpm2<tm1.1Jych> PMID:23376831
- Ldb3 (LIM domain binding 3): Ldb3<tm6.2Chen>/Ldb3<tm6.2Chen> PMID:21303826
- 2500002B13Rik (RIKEN cDNA 2500002B13 gene): 2500002B13Rik<Gt(Ayu21-T167)Imeg>/2500002B13Rik<Gt(Ayu21-T167)Imeg> PMID:33953175
- Ryr2 (ryanodine receptor 2, cardiac): Ryr2<tm2Amks>/Ryr2<+> PMID:18483626; Ryr2<tm2.1Wex>/Ryr2<tm2.1Wex> PMID:21098440; Ryr2<tm1.1Wex>/Ryr2<tm1.1Wex> PMID:21098440
- Tcf25 (transcription factor 25 (basic helix-loop-helix)): Tcf25<em1Xdzg>/Tcf25<em1Xdzg> PMID:32805187
- Atp2a2 (ATPase, Ca++ transporting, cardiac muscle, slow twitch 2): Atp2a2<tm1Ges>/Atp2a2<+> PMID:14630633
- Fam13b (family with sequence similarity 13, member B): Fam13b<tm1a(EUCOMM)Wtsi>/Fam13b<tm1a(EUCOMM)Wtsi> PMID:38094680
- Nox4 (NADPH oxidase 4): Nox4<tm1.1Ams>/Nox4<tm1.1Ams> PMID:20921387
- Klf15 (Kruppel-like transcription factor 15): Klf15<tm1Jain>/Klf15<tm1Jain> PMID:17438289
- Mylk3 (myosin light chain kinase 3): Mylk3<tm1.1Hkas>/Mylk3<tm1.1Hkas> PMID:23095280
- Ppargc1a (peroxisome proliferative activated receptor, gamma, coactivator 1 alpha): Ppargc1a<tm1Brsp>/Ppargc1a<tm1Brsp> PMID:16775082
- Mtg1 (mitochondrial ribosome-associated GTPase 1): Mtg1<em1Ywxu>/Mtg1<em1Ywxu> PMID:30707992
- Cmtm3 (CKLF-like MARVEL transmembrane domain containing 3): Cmtm3<em1Wlh>/Cmtm3<em1Wlh> PMID:37229825
- Nek6 (NIMA (never in mitosis gene a)-related expressed kinase 6): Nek6<tm1Dgen>/Nek6<tm1Dgen> PMID:24763737
- Rassf1 (Ras association (RalGDS/AF-6) domain family member 1): Rassf1<tm1.2Brd>/Rassf1<tm1.2Brd> PMID:20890045
- Dsp (desmoplakin): Dsp<em1Melr>/Dsp<+> PMID:36231013
- Bub1b (BUB1B, mitotic checkpoint serine/threonine kinase): Bub1b<tm1Jvd>/Bub1b<tm3.1Jvd> PMID:31738183; Bub1b<tm1Jvd>/Bub1b<tm1Jvd> PMID:31738183
- Flt1 (FMS-like tyrosine kinase 1): Flt1<tm1Jrt>/Flt1<+> PMID:15698841
- Pla2g4a (phospholipase A2, group IVA (cytosolic, calcium-dependent)): Pla2g4a<tm1Jvb>/Pla2g4a<tm1Jvb> PMID:12808451
- Raf1 (Raf1 proto-oncogene, serine/threonine kinase): Raf1<tm1.1Bgn>/Raf1<+> PMID:21339642
- Obscn (obscurin, cytoskeletal calmodulin and titin-interacting RhoGEF): Obscn<tm1.1Geno>/Obscn<tm1.1Geno> PMID:28630914
- Casq2 (calsequestrin 2): Casq2<tm1Jse>/Casq2<tm1Jse> PMID:17607358; Casq2<tm2Jse>/Casq2<tm2Jse> PMID:17607358
- Cdk5rap1 (CDK5 regulatory subunit associated protein 1): Cdk5rap1<tm1.2Tomik>/Cdk5rap1<tm1.2Tomik> PMID:25738458
- Lrrc25 (leucine rich repeat containing 25): Lrrc25<em1Cya>/Lrrc25<em1Cya> PMID:30340835
- Sod3 (superoxide dismutase 3, extracellular): Sod3<tm1Svp>/Sod3<tm1Svp> PMID:25085920
